# Plasma Membrane Bounded Cell Projection Assembly (GO:0120031)

Organism: Homo sapiens
Source: Enrichr library GO Biological Process 2026
Set type: genes annotated to a Gene Ontology biological process
Resource: http://www.geneontology.org/

Genes (277):
ABCC4 ABLIM1 ABLIM2 ABLIM3 ACTN2 ACTR2 ACTR3 AGRN AHI1 AIF1 AIF1L ALPK1 ANO6 ARF4 ARF6 ARFIP2 ARHGEF4 ARHGEF6 ARHGEF7 ARL13B ARL3 ARL6 ARMC9 ASAP1 ATAT1
ATP6V0D1 ATP6V1D AVIL B9D1 B9D2 BAIAP2 BBIP1 BBS1 BBS2 BBS4 BBS5 BBS7 BBS9 C2CD3 CARMIL1 CC2D2A CCDC15 CCDC28B CCDC57 CCDC66 CCDC88A CCL21 CCNO CD2AP CDC14A
CDC14B CDC14C CDH13 CEP126 CEP131 CEP162 CEP164 CEP19 CEP20 CEP250 CEP290 CEP41 CEP70 CEP83 CEP89 CFAP161 CFAP184 CFAP20 CFAP221 CFAP263 CFAP298 CFAP47 CFAP53 CFAP54 CFAP58
CFAP70 CIBAR1 CIBAR2 CILK1 CPAP CPLANE1 CPLANE2 CUL1 CYFIP1 DCDC2 DISC1 DMTN DNAAF1 DNAH5 DNAI2 DNM3 DNMBP DRC2 DUSP23 DYNC2H1 DYNC2I1 DYNC2I2 DYNLT2B DZIP1 DZIP1L
EHD1 EHD2 EHD3 EHD4 ELMOD1 ELMOD3 EMP1 EMP2 EMP3 ERICH3 EZR FAM149B1 FAM161A FBF1 FBXW5 FBXW8 FGD1 FGD2 FGD3 FGD4 FGD5 FGD6 FHDC1 FLNA FMNL3
FNBP1L FOXJ1 FSCN1 FUZ FXYD5 GALNT11 GBF1 GOLPH3 GSN HDAC6 HOATZ HYLS1 IFT122 IFT140 IFT172 IFT20 IFT22 IFT25 IFT27 IFT38 IFT43 IFT46 IFT52 IFT54 IFT56
IFT57 IFT70B IFT74 IFT80 IFT81 IFT88 INPP5K INTU IQCB1 IQUB ITGB1 KIAA0586 KIAA0753 KIF24 KIF27 KIF3A KIF3B KIT LRRC45 MACIR MAK MCIDAS MICALL1 MKKS MKS1
MTSS1 MYLK NDUFAF2 NEK1 NHERF1 NME7 NME8 NOTCH1 NPHP3 NRP1 NTN1 NUDCD3 OCRL OFD1 OPHN1 P2RX7 P2RY12 PARVA PARVB PCM1 PCNT PIBF1 PIP5K1A PLA2G3 PLK4
PMP22 POC1A POC1B PPP1R9B PTPDC1 PTPN23 PTPRO RAB17 RAB1A RAB23 RAB34 RAB3IP RAB8A RAB8B RABL2B RAC1 RBX1 RFX2 RFX3 RHOD RILP RILPL1 RILPL2 RP2 RPGR
S1PR1 S1PR2 SCLT1 SDCBP SEPTIN2 SEPTIN7 SHTN1 SKP1 SNAP29 SNX10 SPAG16 SPATA13 SPEF1 SRGAP2 SSX2IP STK36 TBC1D31 TCTN1 TCTN2 TCTN3 TEKT1 TEKT2 TEKT3 TEKT4 TEKT5
TMEM107 TMEM138 TMEM17 TMEM216 TMEM231 TMEM237 TMEM67 TOGARAM1 TRAPPC14 TTBK2 TTC21B TTC39C TTC8 TTLL3 TXNDC15 TZMP1 UBXN10 UNC119B USP9X VCL VSTM5 WDPCP WDR11 WDR19 WDR35
WDR90 WHAMM
